Organism: Homo sapiens
Source: miEAA, HMDD precursor

microRNAs (66):
- hsa-mir-369
- hsa-mir-199b
- hsa-mir-4701
- hsa-mir-144
- hsa-mir-451b
- hsa-mir-4268
- hsa-mir-31
- hsa-mir-378a
- hsa-mir-483
- hsa-mir-18a
- hsa-mir-3611
- hsa-mir-943
- hsa-mir-212
- hsa-mir-19a
- hsa-mir-320a
- hsa-let-7i
- hsa-mir-663a
- hsa-mir-30a
- hsa-mir-140
- hsa-mir-155
- hsa-mir-15a
- hsa-mir-196b
- hsa-mir-711
- hsa-mir-3915
- hsa-mir-298
- hsa-mir-486-1
- hsa-mir-410
- hsa-mir-665
- hsa-mir-612
- hsa-mir-146a
- hsa-mir-424
- hsa-mir-525
- hsa-mir-4290
- hsa-mir-221
- hsa-mir-518b
- hsa-mir-1973
- hsa-mir-328
- hsa-mir-21
- hsa-mir-3201
- hsa-mir-34a
- hsa-mir-181a-2
- hsa-mir-224
- hsa-mir-498
- hsa-mir-3646
- hsa-mir-222
- hsa-mir-30e
- hsa-mir-145
- hsa-mir-20a
- hsa-mir-23a
- hsa-mir-423
- hsa-mir-22
- hsa-mir-1827
- hsa-mir-370
- hsa-mir-564
- hsa-mir-299
- hsa-mir-130a
- hsa-mir-4279
- hsa-mir-142
- hsa-mir-451a
- hsa-mir-148b
- hsa-mir-200a
- hsa-mir-17
- hsa-mir-217
- hsa-mir-615
- hsa-mir-150
- hsa-mir-3686

microRNA set: Leukemia, Myeloid, Chronic
